regulation of B cell differentiation
Xenopus tropicalis, Gene Ontology annotations

Any process that modulates the frequency, rate or extent of B cell differentiation.

Identifier: GO:0045577
Synonyms: regulation of B lymphocyte differentiation; regulation of B-cell differentiation; regulation of B-lymphocyte differentiation
Parent terms: is a regulation of lymphocyte differentiation; is a regulation of B cell activation
Regulates: regulates B cell differentiation
Child terms with annotated genes: positive regulation of B cell differentiation (2)
Aspect: biological process
Evidence codes: IEA electronic annotation; ISS sequence or structural similarity

Genes annotated directly (2):
- XB5720005 (provisional ortholog of NFAT activating protein with ITAM motif 1): acts upstream of or within, IEA
- zfp36l2 (ZFP36 ring finger protein-like 2): acts upstream of or within, ISS

Further genes annotated to more specific terms (2):
- inpp5d (inositol polyphosphate-5-phosphatase D)
- ppp2r3c (protein phosphatase 2 regulatory subunit B', gamma)
